Set: merrf
Species: Homo sapiens
Database: Harmonizome dataset GeneRIF Biological Term Annotations
Set type: biological term
Association: gene-biological term associations from literature-supported statements describing functions of genes
Measurement: association by literature curation

Genes (7):
CA8, CARS2, HSPB1, MT-TK, POLG, PRKAB1, PRKCD
